RNA-binding protein and cell line: NSUN2 K562
Species: Homo sapiens
Database: ENCODE eCLIP, as collected in the RBP Gene Set Collection v1.0
Content: genes whose RNA carries reproducible eCLIP peaks of the protein in the named cell line

Bound RNAs (66):
APAF1, ARMH4, ATF6, ATP1B1, B4GAT1-DT, C10orf90, C12orf57, C2CD3, C8orf34, CACNA2D4, CDHR5, CRACR2A, CROCC, CTC1, DPP9, DYNC2I1, ELF1, ERCC1, F13A1, FBXO31, FMC1, GREB1, KCTD2, LCLAT1, LIMD1-AS1,
LINC00240, LINC00324, LINC00472, LINC01623, LINC01962, LINC02220, LINC03126, LRP1B, LUC7L2, MIPEP, MORF4L1, NCAM1, NDUFS7, NRG2, OLFM2, OR1F1, PHF20L1, PIGU, PLXDC1, POLG-DT, PRMT5-DT, RFLNA, RNASE11, RNU2-37P, RNU7-1,
ROBO1, RP1, RUVBL1, SAMD12-AS1, SH2D5, SHF, SIPA1L3, SLC25A21, SLC47A1, TAF7, TBL1Y, TCF3, TMED9, TRIM52-AS1, VAC14, ZNF767P
